# SNU-C1

Organism: Homo sapiens
Source: Harmonizome dataset Sanger Dependency Map Cancer Cell Line Proteomics
Set type: cell line
Association: gene-cell line associations by differential expression of genes across cell lines
Measurement: protein expression by mass spectrometry

cell line derived from Colorectal Carcinoma Metastasis (Cell Model Passports, SIDM01197)

Higher abundance (97):
- SCAMP2 (secretory carrier membrane protein 2)
- PFKL (phosphofructokinase, liver type)
- CEACAM5 (CEA cell adhesion molecule 5)
- RAF1 (Raf-1 proto-oncogene, serine/threonine kinase)
- MX1 (MX dynamin like GTPase 1)
- UFM1 (ubiquitin fold modifier 1)
- CST3 (cystatin C)
- PTRH1 (peptidyl-tRNA hydrolase 1 homolog)
- ITPK1 (inositol-tetrakisphosphate 1-kinase)
- RPP25 (ribonuclease P/MRP subunit p25)
- MAPRE3 (microtubule associated protein RP/EB family member 3)
- TOMM34 (translocase of outer mitochondrial membrane 34)
- TPD52L2 (TPD52 like 2)
- ROCK2 (Rho associated coiled-coil containing protein kinase 2)
- MMS19 (MMS19 cytosolic iron-sulfur assembly component)
- ACAA1 (acetyl-CoA acyltransferase 1)
- TST (thiosulfate sulfurtransferase)
- ANXA4 (annexin A4)
- NIT2 (nitrilase family member 2)
- CEP170B (centrosomal protein 170B)
- RNF170 (ring finger protein 170)
- FAIM (Fas apoptotic inhibitory molecule)
- GDA (guanine deaminase)
- POF1B (POF1B actin binding protein)
- SELENBP1 (selenium binding protein 1)
- MIPEP (mitochondrial intermediate peptidase)
- GTF2H1 (general transcription factor IIH subunit 1)
- ASL (argininosuccinate lyase)
- AMACR (alpha-methylacyl-CoA racemase)
- SRPK1 (SRSF protein kinase 1)
- CRYL1 (crystallin lambda 1)
- AP3S2 (adaptor related protein complex 3 subunit sigma 2)
- VTN (vitronectin)
- YWHAB (tyrosine 3-monooxygenase/tryptophan 5-monooxygenase activation protein beta)
- TJP2 (tight junction protein 2)
- LOC100507393 (putative uncharacterized protein FLJ44672-like)
- FKBP7 (FKBP prolyl isomerase 7)
- ARRB1 (arrestin beta 1)
- PRR15 (proline rich 15)
- ACOT8 (acyl-CoA thioesterase 8)
- POR (cytochrome p450 oxidoreductase)
- MAPK3 (mitogen-activated protein kinase 3)
- NAPRT (nicotinate phosphoribosyltransferase)
- APEH (acylaminoacyl-peptide hydrolase)
- MAP3K3 (mitogen-activated protein kinase kinase kinase 3)
- ETHE1 (ETHE1 persulfide dioxygenase)
- POU6F2 (POU class 6 homeobox 2)
- PDHX (pyruvate dehydrogenase complex component X)
- HSPH1 (heat shock protein family H (Hsp110) member 1)
- MYH14 (myosin heavy chain 14)
- SH3BGRL2 (SH3 domain binding glutamate rich protein like 2)
- ACY1 (aminoacylase 1)
- PNPO (pyridoxamine 5'-phosphate oxidase)
- PGK2 (phosphoglycerate kinase 2)
- PRKAR2A (protein kinase cAMP-dependent type II regulatory subunit alpha)
- CPNE3 (copine 3)
- MYCBP (MYC binding protein)
- SRI (sorcin)
- TSEN15 (tRNA splicing endonuclease subunit 15)
- ZNF622 (zinc finger protein 622)
- FERMT1 (FERM domain containing kindlin 1)
- SBDS (SBDS ribosome maturation factor)
- LBR (lamin B receptor)
- PARP4 (poly(ADP-ribose) polymerase family member 4)
- GGCT (gamma-glutamylcyclotransferase)
- RALGAPB (Ral GTPase activating protein non-catalytic subunit beta)
- CNOT6L (CCR4-NOT transcription complex subunit 6 like)
- SUGT1 (SGT1 assembly cochaperone of MIS12 kinetochore complex)
- FBXL8 (F-box and leucine rich repeat protein 8)
- MPST (mercaptopyruvate sulfurtransferase)
- POP7 (POP7 ribonuclease P/MRP subunit)
- GMDS (GDP-mannose 4,6-dehydratase)
- KPNA3 (karyopherin subunit alpha 3)
- RHOA (ras homolog family member A)
- UCHL3 (ubiquitin C-terminal hydrolase L3)
- GGH (gamma-glutamyl hydrolase)
- IDH1 (isocitrate dehydrogenase (NADP(+)) 1)
- UNC45A (unc-45 myosin chaperone A)
- ACSL5 (acyl-CoA synthetase long chain family member 5)
- PRKAA1 (protein kinase AMP-activated catalytic subunit alpha 1)
- DNPEP (aspartyl aminopeptidase)
- TPMT (thiopurine S-methyltransferase)
- LYPLA2 (lysophospholipase 2)
- OSBP (oxysterol binding protein)
- CYB5B (cytochrome b5 type B)
- TRNT1 (tRNA nucleotidyl transferase 1)
- SERPINB1 (serpin family B member 1)
- FABP1 (fatty acid binding protein 1)
- LOC105376171
- SORD (sorbitol dehydrogenase)
- PDXK (pyridoxal kinase)
- CAPN1 (calpain 1)
- TNS4 (tensin 4)
- DMBT1 (deleted in malignant brain tumors 1)
- HEBP2 (heme binding protein 2)
- RHOB (ras homolog family member B)
- ME1 (malic enzyme 1)

Lower abundance (99):
- CHD7 (chromodomain helicase DNA binding protein 7)
- HSPA12A (heat shock protein family A (Hsp70) member 12A)
- IFT140 (intraflagellar transport 140)
- AGTRAP (angiotensin II receptor associated protein)
- BLVRA (biliverdin reductase A)
- TCF25 (TCF25 ribosome quality control complex subunit)
- PINX1 (PIN2 (TERF1) interacting telomerase inhibitor 1)
- NONO (non-POU domain containing octamer binding)
- CALB2 (calbindin 2)
- SLC9D1 (solute carrier family 9 member D1)
- GTF3C4 (general transcription factor IIIC subunit 4)
- KRT24 (keratin 24)
- NCDN (neurochondrin)
- RSF1 (remodeling and spacing factor 1)
- PCYT1B (phosphate cytidylyltransferase 1B, choline)
- MRPL42 (mitochondrial ribosomal protein L42)
- KIF18A (kinesin family member 18A)
- AQR (aquarius intron-binding spliceosomal factor)
- TUBB8 (tubulin beta 8 class VIII)
- METTL16 (methyltransferase 16, RNA N6-adenosine)
- BAG2 (BAG cochaperone 2)
- BACC1 (BPTF associated chromatin complex component 1)
- GSDMD (gasdermin D)
- ANO10 (anoctamin 10)
- KCTD1 (potassium channel tetramerization domain containing 1)
- GDE1 (glycerophosphodiester phosphodiesterase 1)
- SFSWAP (splicing factor SWAP)
- PHRF1 (PHD and ring finger domains 1)
- SLC38A10 (solute carrier family 38 member 10)
- TMTC3 (transmembrane O-mannosyltransferase targeting cadherins 3)
- GSTA3 (glutathione S-transferase alpha 3)
- TUT1 (terminal uridylyl transferase 1, U6 snRNA-specific)
- PRPF39 (pre-mRNA processing factor 39)
- PPWD1 (peptidylprolyl isomerase domain and WD repeat containing 1)
- UQCRFS1 (ubiquinol-cytochrome c reductase, Rieske iron-sulfur polypeptide 1)
- GNAI3 (G protein subunit alpha i3)
- TRRAP (transformation/transcription domain associated protein)
- SH2D3C (SH2 domain containing 3C)
- GGCX (gamma-glutamyl carboxylase)
- SLC39A10 (solute carrier family 39 member 10)
- DIAPH3 (diaphanous related formin 3)
- SIN3A (SIN3 transcription regulator family member A)
- EPN1 (epsin 1)
- CDKAL1 (CDKAL1 threonylcarbamoyladenosine tRNA methylthiotransferase)
- CKAP4 (cytoskeleton associated protein 4)
- MAN2B1 (mannosidase alpha class 2B member 1)
- HRAS (HRas proto-oncogene, GTPase)
- DAXX (death domain associated protein)
- RCOR3 (REST corepressor 3)
- YLPM1 (YLP motif containing 1)
- SAP130 (Sin3A associated protein 130)
- HAUS5 (HAUS augmin like complex subunit 5)
- SUZ12 (SUZ12 polycomb repressive complex 2 subunit)
- EHMT2 (euchromatic histone lysine methyltransferase 2)
- SARDH (sarcosine dehydrogenase)
- SHMT1 (serine hydroxymethyltransferase 1)
- PTDSS2 (phosphatidylserine synthase 2)
- RAP1A (RAP1A, member of RAS oncogene family)
- CHLSN (cholesin)
- AGPS (alkylglycerone phosphate synthase)
- NXF1 (nuclear RNA export factor 1)
- SPNS1 (SPNS lysolipid transporter 1, lysophospholipid)
- ALKBH5 (alkB homolog 5, RNA demethylase)
- SH3BGRL (SH3 domain binding glutamate rich protein like)
- INPP5D (inositol polyphosphate-5-phosphatase D)
- IPO9 (importin 9)
- SNRPD1 (small nuclear ribonucleoprotein D1 polypeptide)
- CBX1 (chromobox 1)
- UQCC2 (ubiquinol-cytochrome c reductase complex assembly factor 2)
- TMEM263 (transmembrane protein 263)
- GINS1 (GINS complex subunit 1)
- CADM1 (cell adhesion molecule 1)
- SEH1L (SEH1 like nucleoporin)
- SF3B5 (splicing factor 3b subunit 5)
- INCENP (inner centromere protein)
- NIPSNAP1 (nipsnap homolog 1)
- MED6 (mediator complex subunit 6)
- ISCA2 (iron-sulfur cluster assembly 2)
- POLR2G (RNA polymerase II subunit G)
- MTA3 (metastasis associated 1 family member 3)
- NAA20 (N-alpha-acetyltransferase 20, NatB catalytic subunit)
- UTRN (utrophin)
- TXNDC15 (thioredoxin domain containing 15)
- LDHB (lactate dehydrogenase B)
- SUN2 (Sad1 and UNC84 domain containing 2)
- APBB1IP (amyloid beta precursor protein binding family B member 1 interacting protein)
- EXOC6B (exocyst complex component 6B)
- CLCC1 (chloride channel CLIC like 1)
- MAD1L1 (mitotic arrest deficient 1 like 1)
- MYH10 (myosin heavy chain 10)
- ANKLE2 (ankyrin repeat and LEM domain containing 2)
- HLA-H (major histocompatibility complex, class I, H (pseudogene))
- COX19 (cytochrome c oxidase assembly factor COX19)
- NOL9 (nucleolar protein 9)
- GNB1 (G protein subunit beta 1)
- SEMA3C (semaphorin 3C)
- GPN1 (GPN-loop GTPase 1)
- CPSF1 (cleavage and polyadenylation specific factor 1)
- CWC27 (CWC27 spliceosome associated cyclophilin)

Link: https://cellmodelpassports.sanger.ac.uk/passports/SIDM01197
